Organism: Homo sapiens
Source: Enrichr library Rummagene signatures
Set type: gene sets mined from supplementary tables of open-access papers
Resource: https://rummagene.com/

Labelled up (478):
CCBE1 CNN3 FMNL1 SLC4A4 PTGS1 COL8A1 RNF125 DSC2 GLIPR1 SERPINB5 AUTS2 COQ10A HEYL IL1R1 ALDH2 ATP9A SNCG GGTLC3 SLC1A2 DES GALNT6 TTC39B HMX3 ISG20 POLM
VSIG10 IFIT1B DSP PLXDC2 NPY1R TAS2R30 DMBT1 CES1P1 SPOCK3 C4A BORCS5 MYH10 NIBAN1 PRSS8 MYOCD PHLDB1 PPFIA3 ADGRD1 CYFIP2 RYR2 BGN CD36 CRBN PRDM1 ADGRE2
FAM110D CEP126 MOCOS BHLHA15 DEF6 NALF1 ADARB1 LPCAT4 DALRD3 PXDN RUNX3 F2RL3 ISG15 CHCHD3 COX6B2 TGM2 CPXCR1 IGSF3 CREB5 NINL FCGR1A IL7R PTPRH SP110 ANK1
PLEKHH2 IL18R1 FIBCD1 TCF7L1 TGFBI RIN3 F2RL2 ITPKB MMAA TAS2R33 OAS3 ADSS1 GPRC5C SPOCD1 GLT8D2 ADAMTS15 NOTCH3 SERTM2 FAM149A SHROOM2 ALPI CXCL3 CASP9 PTPDC1 TTYH2
JAK3 PDGFRB HTRA1 HOXC11 TAS2R43 POPDC1 SYT13 LTBP4 ZFYVE21 KRT86 ADGRE5 ATOSB TAS2R19 SH2D2A HOXA10 UNC13D KMT5C TAS2R31 KIF21B SLC39A6 TGFA TTC16 MATN2 PPP1R16A PLA2G4A
NYNRIN ARMC2 NDRG2 TMEM121 TMEM74 HERC6 LIPT1 CCDC69 ITGB8 TAS2R36 MGLL AFDN THSD7A KIAA0040 MAGED1 PAPPA2 PLTP MUC13 CSRNP3 FBLIM1 CD9 DMKN RBPMS CPNE5 ACKR3
SGK1 SULT1E1 PLCG2 TENT5C GFUS IL27RA NEXN EHMT1 ZNF385A PDZD2 EPPK1 FCGR1BP COL6A1 OAS1 NR6A1 RPS6KA2 ABCG1 CAPN6 OLFML2B CLDN7 SLCO4A1 PROS1 FRAS1 COL2A1 CES1
OLFM1 GPRIN3 CD248 GGT2P PCDHB5 LRRC3 ZBTB12 IFIT3 ETAA1 IL11 UBE2G2 TNNT1 CAMSAP3 CAND2 P4HA3 TBC1D16 INSYN2B TNC NEBL GIPC3 RFX2 SULF2 SIN3B PRCC KCNH2
PDLIM3 NEK6 FSTL4 BCDIN3D ADAP2 PTK6 ST3GAL3 CHRM3 TCF7L2 ASZ1 OSMR MRC2 SACK1A SERTAD2 ODF2L RHOT1 SH2B3 LRP1 DNMT3A NUP37 SLC25A23 SPHK1 TAS2R20 ANO4 C1QTNF1
AMTN GRAMD1B RIN1 CS IRAK2 ALPP ELP2 IKZF3 FBLN5 AP3S1 SLC9A5 ETS2 BCHE ITK ADGRB2 COL4A1 SLCO1C1 PDE4A ELK3 ITGA5 TAS2R50 ZNF467 ADAM11 FSTL3 S1PR5
RARG ENG H2AP PLEK2 PELI2 RERGL IQCE NFATC4 ZNF827 CHST5 CXCL1 HYI PLEKHA5 HMMR ALX4 BTBD3 KANK4 SMARCA2 MEIS1 TMEM44 RNF24 IGFBP5 GGT3P TANGO2 SOCS2
RRAS RANGRF TMEM47 TSPAN33 ACSL5 ZBTB46 CD83 PCDHB15 GPRC5B NIT1 IFIT2 IQSEC1 ZNF251 CASZ1 NAV2 MTCL1 IRX3 LRP11 DOCK6 SLC29A1 KIAA1958 GGTLC2 PTN MFAP3L COL15A1
TGFB1 TMEM92 RASSF5 CLMN SUMO3 AGT FMNL3 FBXL13 MMP2 GJA1 SEMA4B COL6A2 ANKRD13D SCARA5 SNX12 DGKA DNAAF3 NNMT DNAJC22 OASL KIF26B PGM2L1 WFDC1 KCNE4 PHETA1
EFHD1 PORCN ITGA4 MME S100A16 IFI44 RIMS1 CXCR4 ARMCX2 ZNF618 C4B ADAM19 CCDC107 PDE1A ALPG TIA1 SCN1B FZD4 ANPEP MATCAP1 HIP1 IFIT1 NPTXR TMEM204 ADAMTS10
BCL3 VDR ZNF189 ZC4H2 TMEM54 GARIN5B SCOC ABCA1 SEMA4D MARCHF5 MAMLD1 MMRN2 PCSK1 KLC3 AKAP12 SIRT1 XRCC4 RGCC EVI5L TMEM71 KHDRBS3 CPE WWOX NES ALPL
TPD52L1 PGF ZNF878 GCNT1 FURIN TMEM190 CCNJ TRANK1 ARID3B TRIM15 TRIM8 SH3BGR PITPNC1 SETD4 UNC5D SERINC2 TAS2R46 PLAT STAC2 TSHZ2 CCDC152 C4B_2 PRSS48 TIMP2 TMEM63A
APCDD1 TSPAN9 FAM13C GGTLC1 P4HA2 MICAL2 FGFR1 SGO1 CFB B4GALT6 TEX36 KRT81 GGACT GGT1 HSPB7 HNMT MAB21L2 DLG2 POPDC3 ELF3 SLC37A1 MNDA CXCL2 P3H3 GAS2L1
ATP2A3 KCNU1 LAMA1 MMP19 PID1 CA9 ARHGAP26 ERG SEMA3F DOP1A PDLIM7 IL4R ADAMTS5 CABLES1 SOX9 NFATC1 PKDCC PTPRF PDE11A MID2 FRMD6 COXFA4L2 SEMA3A SEMA4C TNIK
SIK1 SLC16A14 ITIH4 STK38L OSBPL7 TRPM4 PYHIN1 PMFBP1 IRX4 TAS2R45 ONECUT2 ADAMTS8 MCTP2 PODNL1 PFDN6 BACE2 MYRF HAS2 SLCO5A1 NREP DRC9 TNS2 CHST6 IGFBP7 ZSWIM5
ABLIM3 ARG2 PTPRU

Gene list: PMC4236147-pone.0113141.s006.xls-DEG UP-gene
Study: PMC4236147
